Organism: Caenorhabditis elegans
Source: WormCat

Genes (65):
- acin-1 (SAP domain-containing protein)
- ape-1 (Apoptotic enhancer 1 protein)
- bir-2 (Baculoviral IAP repeat-containing protein bir-2)
- brd-1 (BRCA1-associated RING domain protein 1)
- C01B9.1 (DUF38 domain-containing protein)
- C09G4.4 (uncharacterized protein)
- C11E4.6 (ANK_REP_REGION domain-containing protein)
- C14A4.6 (MARVEL domain-containing protein)
- C14C11.4 (CUB-like domain-containing protein)
- C16C8.14 (Ubiquitin-like domain-containing protein)
- C16C8.20 (Ubiquitin-like domain-containing protein)
- C33A11.2 (Aa_trans domain-containing protein)
- ccz-1 (Vacuolar fusion protein CCZ1 homolog)
- ced-1 (Cell death abnormality protein 1)
- ced-12 (Cell death abnormality protein 12)
- ced-13 (uncharacterized protein)
- ced-2 (Cell death abnormality protein 2;SH3 domain-containing protein)
- ced-3 (Cell death protein 3 subunit p17)
- ced-4 (Cell death protein 4)
- ced-5 (Dedicator of cytokinesis protein 1)
- ced-6 (Cell death protein 6)
- ced-7 (ABC transporter ced-7;ABC transporter domain-containing protein)
- ced-9 (Apoptosis regulator ced-9)
- cps-6 (Endonuclease G, mitochondrial)
- crn-1 (Flap endonuclease 1)
- crn-2 (Deoxyribonuclease TATDN1)
- crn-3 (Exosome complex component 10 homolog)
- crn-4 (3'-5' exonuclease crn-4)
- crn-5 (Exosome complex component RRP46 homolog)
- crn-6 (Cell death-related nuclease 6)
- csp-1 (Caspase A subunit p16)
- csp-2 (Putative inactive caspase subunit p14)
- dad-1 (Dolichyl-diphosphooligosaccharide--protein glycosyltransferase subunit dad-1)
- dap-3 (Small ribosomal subunit protein mS29)
- dct-1 (NIP3 homolog)
- egl-1 (Programmed cell death activator egl-1)
- F01G10.9 (aECM cysteine-cradle domain-containing protein)
- F49F1.5 (ShKT domain-containing protein)
- F56A11.6 (uncharacterized protein)
- ify-1 (Securin-like protein)
- ing-3 (Inhibitor of growth protein)
- let-716 (rRNA biogenesis protein RRP5)
- lst-4 (PX domain-containing protein;Sorting nexin lst-4)
- M04F3.4 (EF-hand domain-containing protein)
- math-20 (MATH domain-containing protein)
- math-24 (MATH domain-containing protein)
- math-26 (MATH domain-containing protein)
- math-27 (pseudo)
- mpz-4 (PDZ domain-containing protein)
- nex-1 (Annexin)
- nhl-1 (RING finger protein nhl-1;RING-type domain-containing protein)
- nud-1 (Nuclear migration protein nudC)
- pgrn-1 (Granulins domain-containing protein)
- scav-2 (SCAVenger receptor (CD36 family) related)
- scav-3 (Sensory neuron membrane protein 2)
- sdz-27 (SKN-1 Dependent Zygotic transcript)
- sel-15 (Protein kinase domain-containing protein)
- sqst-2 (ZZ-type domain-containing protein)
- srlf-35 (SXP/RAL-2 family protein Ani s 5-like cation-binding domain-containing protein)
- T01C3.11 (Spore coat protein;uncharacterized protein)
- ttr-37 (Transthyretin-like family protein)
- W03C9.5 (PTK2)
- wah-1 (Pyr_redox_2 domain-containing protein)
- Y53F4B.7 (C2H2-type domain-containing protein)
- ZC247.1 (63 kDa sperm flagellar membrane protein)

Category: Development: apoptosis
